Relations of Homo sapiens FBXL18 in curated interaction databases, through Pathway Commons

FBXL18 interacts with ACSF3 (BioGRID) [PMID 24035498]; ATG7 (BioGRID) [PMID 33961781]; BRD4 (BioGRID) [PMID 30554943]; CALCOCO2 (IntAct/BioGRID/HPRD) [PMID 16189514, 25416956]; CHMP1A (BioGRID) [PMID 22939629]; COPS5 (IntAct/BioGRID) [PMID 21145461]; COPS6 (IntAct/BioGRID) [PMID 21145461]; CUL1 (IntAct/BioGRID) [PMID 21145461, 29103612]; DHRS2 (IntAct/BioGRID) [PMID 30021884]; DUSP16 (BioGRID) [PMID 33961781]; EZH2 (BioGRID) [PMID 24457600]; FBXL16 (IntAct/BioGRID) [PMID 28514442, 33961781]; FBXL7 (BioGRID) [PMID 25654763]; FHL3 (IntAct/BioGRID) [PMID 25416956]; GNA11 (BioGRID) [PMID 26186194]; GOLGA2 (IntAct/BioGRID) [PMID 25416956]; HNRNPK (IntAct/BioGRID) [PMID 25416956]; HSP90AA1 (BioGRID) [PMID 22939624]; HSP90AB1 (IntAct) [PMID 22939624]; IRGC (IntAct/BioGRID) [PMID 28514442, 33961781]; KRT40 (IntAct/BioGRID) [PMID 25416956]; KRTAP10-3 (BioGRID) [PMID 25416956]; KRTAP4-12 (IntAct/BioGRID/HPRD) [PMID 16189514]; LYPD4 (IntAct/BioGRID) [PMID 28514442, 33961781]; MAGEA1 (IntAct/BioGRID) [PMID 26186194, 28514442, 33961781].
FBXL18 interacts with MDFI (IntAct/BioGRID) [PMID 19060904, 25416956]; MID2 (IntAct/BioGRID) [PMID 25416956]; MOCS3 (IntAct/BioGRID) [PMID 28514442, 33961781]; MTUS2 (IntAct/BioGRID) [PMID 25416956]; MYC (BioGRID) [PMID 29467282]; NEDD4 (BioGRID) [PMID 24657926]; NOTCH2NLA (IntAct/BioGRID) [PMID 25416956]; NTRK1 (BioGRID) [PMID 25921289]; PLEKHA4 (BioGRID) [PMID 31091453]; PLSCR1 (IntAct/BioGRID/HPRD) [PMID 16189514]; PNMA1 (IntAct/BioGRID) [PMID 25416956, 27107012]; PRKN (BioGRID) [PMID 35256949, 35509820]; PSMA3 (IntAct/BioGRID) [PMID 25416956]; PSTPIP1 (IntAct/BioGRID) [PMID 25416956]; RBPMS (IntAct/BioGRID) [PMID 25416956, 27107012]; RBX1 (BioGRID) [PMID 33504946, 33961781]; SKP1 (IntAct/BioGRID) [PMID 27705803, 33961781]; SKP2 (IntAct/BioGRID) [PMID 28514442, 33961781]; TBL1Y (IntAct/BioGRID) [PMID 28514442, 33961781]; TFCP2 (IntAct/BioGRID) [PMID 25416956]; TRAF1 (IntAct/BioGRID) [PMID 25416956]; TRAF4 (IntAct/BioGRID) [PMID 25416956]; TRIM25 (BioGRID) [PMID 29117863]; TRIM67 (BioGRID) [PMID 36215168]; TTC9C (BioGRID) [PMID 33961781].
FBXL18 interacts with UHRF2 (BioGRID) [PMID 27114453]; VIRMA (BioGRID) [PMID 29507755]; WWP1 (IntAct/BioGRID) [PMID 25416956]; WWP2 (IntAct/BioGRID) [PMID 25416956, 29892012, 31515488]; ZNF207 (BioGRID) [PMID 35831314].
FBXL18 is in a complex with CUL1 (IntAct) [PMID 11961546, 14681455, 15520277, 25654763, 33234069, 34445249]; RBX1 (IntAct) [PMID 11961546, 14681455, 15520277, 25654763, 33234069, 34445249]; SKP1 (IntAct) [PMID 11961546, 14681455, 15520277, 25654763, 33234069, 34445249].